# proteasome storage granule

Organism: Aspergillus nidulans FGSC A4
Source: Gene Ontology annotations
Aspect: cellular component
Evidence codes: IBA biological aspect of ancestor; IEA electronic annotation

An aggregation of proteasome core protease (CP) and regulatory particle (RP) complexes that localizes in the cytoplasm as dot-like structures when cells are in a quiescent state.

Genes annotated directly (3):
- ANIA_01700 (proteasome regulatory particle base subunit RPN2): is active in, IBA | located in, IEA
- ANIA_04492 (proteasome regulatory particle lid subunit RPN11): is active in, IEA | located in, IEA
- ANIA_10020 (proteasome regulatory particle base subunit RPN1): is active in, IBA | located in, IEA

Genes annotated directly: located in, IEA (13):
pre8, pre3, ANIA_05793, pup1, ANIA_06988, pre9, ANIA_10519, rpn8, rpnL, pre4, pup2, pre5, pre6

Identifier: GO:0034515
Parent terms: is a intracellular membraneless organelle; part of cytoplasm
